# GAGUCGC

Organism: Mus musculus
Source: miEAA, miRBase Seed family mature

microRNAs (1):
mmu-miR-7654-5p
